# carnosine

Organism: Homo sapiens
Source: Probes & Drugs

Targets (12):
- NGF (nerve growth factor): agonist
- KMT2A (lysine methyltransferase 2A): biochemical pActivity 4.45
- FLT1 (fms related receptor tyrosine kinase 1): agonist
- TNF (tumor necrosis factor): inhibitor
- IL6 (interleukin 6): inhibitor
- PDGFRB (platelet derived growth factor receptor beta): agonist
- MEN1 (menin 1): biochemical pActivity 4.45
- HSP90AA1 (heat shock protein 90 alpha family class A member 1): agonist
- SLC15A2 (solute carrier family 15 member 2): cellular pActivity 4.55
- RORC (RAR related orphan receptor C): biochemical pActivity 5.65
- IL3 (interleukin 3): inhibitor
- HSP90AB1 (heat shock protein 90 alpha family class B member 1): agonist
